GO term: substance K receptor activity
Species: Bos taurus
Database: Gene Ontology annotations
Description: Combining with substance K, the peptide His-Lys-Thr-Asp-Ser-Phe-Val-Gly-Leu-Met, to initiate a change in cell activity.
Identifier: GO:0016497
Synonyms: neurokinin A receptor activity; neuromedin L receptor activity
Parent terms: is a tachykinin receptor activity
Aspect: molecular function
Evidence codes: IBA biological aspect of ancestor; IEA electronic annotation

Genes annotated directly (1):
- TACR2 (tachykinin receptor 2): enables, IBA; IEA
